Set: diverticulitis
Species: Homo sapiens
Database: Harmonizome dataset DISEASES Text-mining Gene-Disease Association Evidence Scores
Set type: disease
Association: gene-disease associations from automated text-mining of biomedical literature
Measurement: association by text-mining

Genes (87):
ACADS TRBJ2-5 CRP UBE2L6 APOLD1 CCDC110 TRNAU1AP ITGA2 IFI35 PLOD2 KCTD12 GAL OLFML3 UBE2A PYY USP14 SEMA3C TAC1 MMP13 UBE2D2 IGLV9-49 PSMB10 GALR1 SDC1 TNFSF15
RGS5 CTRC YES1 IGLV3-10 CD68 CARD9 IL18BP GRHL1 PPT1 NDUFB9 WNT2 IDO1 ALB ATP12A ATP4A KIR2DL3 PDSS1 UBA52 SLC6A4 LBP OR10R2 KIR2DL1 NPS F13A1 WARS1
BMPR1A PROCR CDC73 ANGPTL4 PITX1 UBB PPY KCNMA1 TNF IGLV2-8 NDUFS3 TNFRSF18 CKM YBX1 RHCE WNT1 LAMP2 FUT4 TPI1 ADIPOR2 SST CD4 ATF6 MALT1 FGF4
HSP90B1 ADCYAP1 ADIPOR1 SUMF2 MMP11 CD1C SMUG1 KLK1 KRT20 WNT5A NDUFS7 HSD11B1
